GO term: fumarate metabolic process
Species: Candida albicans SC5314
Database: Gene Ontology annotations
Description: The chemical reactions and pathways involving fumarate, the anion of trans-1,2-ethenedicarboxylic acid, the diastereoisomer of maleate. It is a key intermediate in metabolism and is formed in the TCA cycle from succinate and converted into malate.
Identifier: GO:0006106
Synonyms: fumarate metabolism
Parent terms: is a dicarboxylic acid metabolic process
Aspect: biological process
Evidence codes: IBA biological aspect of ancestor; IEA electronic annotation

Genes annotated directly (5):
- ADE1 (phosphoribosylaminoimidazolesuccinocarboxamide synthase): acts upstream of or within, IEA
- ADE12 (adenylosuccinate synthase): acts upstream of or within, IEA
- ADE13 (adenylosuccinase): acts upstream of or within, IEA
- FUM11 (fumarase): involved in, IBA
- FUM12 (Fum12p): acts upstream of or within, IEA | involved in, IBA
